Organism: Homo sapiens
Source: miEAA, miRPathDB Reactome mature

microRNAs (138):
hsa-let-7a-5p, hsa-miR-1-5p, hsa-miR-101-3p, hsa-miR-101-5p, hsa-miR-106a-5p, hsa-miR-106b-5p, hsa-miR-1178-3p, hsa-miR-125b-1-3p, hsa-miR-1276, hsa-miR-128-1-5p, hsa-miR-1287-5p, hsa-miR-1293, hsa-miR-1296-3p, hsa-miR-1306-3p, hsa-miR-130a-3p, hsa-miR-130b-3p, hsa-miR-138-5p, hsa-miR-141-3p, hsa-miR-145-5p, hsa-miR-146a-3p, hsa-miR-152-3p, hsa-miR-15a-5p, hsa-miR-15b-5p, hsa-miR-16-5p, hsa-miR-17-5p,
hsa-miR-181b-5p, hsa-miR-185-5p, hsa-miR-195-5p, hsa-miR-19a-3p, hsa-miR-200a-3p, hsa-miR-200b-3p, hsa-miR-200c-3p, hsa-miR-200c-5p, hsa-miR-203a-3p, hsa-miR-205-5p, hsa-miR-2054, hsa-miR-208a-3p, hsa-miR-208b-3p, hsa-miR-20a-5p, hsa-miR-20b-5p, hsa-miR-21-5p, hsa-miR-214-3p, hsa-miR-216b-5p, hsa-miR-218-5p, hsa-miR-221-3p, hsa-miR-222-3p, hsa-miR-2277-5p, hsa-miR-24-3p, hsa-miR-26a-5p, hsa-miR-296-3p,
hsa-miR-299-5p, hsa-miR-29a-3p, hsa-miR-29b-3p, hsa-miR-29c-3p, hsa-miR-301a-3p, hsa-miR-301b-3p, hsa-miR-302b-5p, hsa-miR-302d-5p, hsa-miR-30b-5p, hsa-miR-30c-5p, hsa-miR-30d-5p, hsa-miR-31-5p, hsa-miR-3134, hsa-miR-3196, hsa-miR-320b, hsa-miR-320c, hsa-miR-330-3p, hsa-miR-331-5p, hsa-miR-34a-5p, hsa-miR-363-5p, hsa-miR-3654, hsa-miR-3666, hsa-miR-3678-3p, hsa-miR-376c-3p, hsa-miR-378a-3p,
hsa-miR-3935, hsa-miR-3940-5p, hsa-miR-423-5p, hsa-miR-424-5p, hsa-miR-4260, hsa-miR-4295, hsa-miR-4466, hsa-miR-4483, hsa-miR-449a, hsa-miR-4507, hsa-miR-450a-2-3p, hsa-miR-451a, hsa-miR-454-3p, hsa-miR-4766-5p, hsa-miR-4776-5p, hsa-miR-4795-5p, hsa-miR-484, hsa-miR-487b-3p, hsa-miR-494-3p, hsa-miR-497-5p, hsa-miR-499a-5p, hsa-miR-5003-5p, hsa-miR-5004-3p, hsa-miR-5010-3p, hsa-miR-513b-3p,
hsa-miR-519d-3p, hsa-miR-550a-3p, hsa-miR-5572, hsa-miR-5693, hsa-miR-6090, hsa-miR-615-3p, hsa-miR-628-3p, hsa-miR-629-5p, hsa-miR-652-3p, hsa-miR-653-5p, hsa-miR-668-3p, hsa-miR-6731-5p, hsa-miR-6745, hsa-miR-6748-5p, hsa-miR-675-5p, hsa-miR-6756-5p, hsa-miR-6757-3p, hsa-miR-6766-5p, hsa-miR-6782-3p, hsa-miR-6802-5p, hsa-miR-6804-5p, hsa-miR-6808-3p, hsa-miR-6822-3p, hsa-miR-6828-3p, hsa-miR-6838-5p,
hsa-miR-6839-3p, hsa-miR-6846-3p, hsa-miR-6850-3p, hsa-miR-6853-5p, hsa-miR-6859-3p, hsa-miR-760, hsa-miR-8057, hsa-miR-8085, hsa-miR-892b, hsa-miR-9-3p, hsa-miR-92a-3p, hsa-miR-93-5p, hsa-miR-98-5p

microRNA set: Oxidative Stress Induced Senescence
